Achondroplasia
Homo sapiens, Enrichr library Rare Diseases AutoRIF Gene Lists

Set type: genes associated with a disease
Resource: https://amp.pharm.mssm.edu/geneshot/

Genes (248):
GJB2, ERBB2, BMP2, MECP2, FGF21, EVC2, BPI, ACD, EDARADD, CAD, PMP22, MARS1, FGFR3, ILK, POLE, FGFR2, PGD, IGFBP3, TG, DDIT3, TRPV4, SMARCAL1, EDAR, TK1, FES,
FGFRL1, CEL, VWF, IDUA, FLT3, NPPA, MSX2, NF1, HDAC6, PTEN, STAT1, RET, PLCG1, PKD2, SACS, MARCO, CSF3R, BMPR2, SPARC, SLC26A2, PXN, COL11A2, SHOX, LAT, FGF8,
GH1, FAS, FGF18, CPTP, TK2, ENPP1, LARS1, FBN1, TYK2, COL4A5, CYP21A2, RHD, GRB10, ACAN, FMOD, CDKN2C, NPR2, C2, ARSL, REN, IDE, MCC, DDR2, PTN, EDA,
F2, PRKG2, SPRY2, GDF5, LUM, C7, KCNQ1, PHEX, COL2A1, FGFR4, SLC26A4, OLAH, SMO, ARC, BMP4, PALM, MSC, SOX5, B4GALT7, COL9A2, PDGFRB, ATG12, STAT3, UNG, PKD1,
FGF2, PTHLH, CANT1, MMP9, NBN, POMC, SOX10, SMURF1, GK, MAL, TRAPPC2, FGF1, SP1, MOK, COL11A1, C6, LPA, VIP, CHAT, PAX3, POR, CPE, MTOR, NSF, CA2,
CBL, CHD7, SPRED2, GON4L, CASP3, STAT5B, FGF22, L1CAM, BMPR1A, PTPN11, SRY, FGF7, TYR, BAD, GAL, PAX6, EPO, ADAR, SPP1, FYN, STH, COL1A1, F3, KY, JAK1,
NOTO, IGF1R, C3, SRI, PTH, CPM, COL1A2, AGA, ADO, KRAS, TRPS1, PCNA, BCR, NPPC, CYP19A1, RUNX2, NUCLEOLIN, CDC37, CDK2, LMAN1, IGHD, ATM, RAF1, MMP10, MATN1,
SOX6, BRAF, FGF9, SPRY4, COIL, TERT, INS, FIBP, JAK3, MMP3, COL10A1, ACVR1, EGF, FLT4, SHH, COL9A3, PIP, DMD, XYLT1, CCND1, AFM, C5, ASL, RIDA, CDKN1A,
STAT5A, FGF3, PI3, IFT20, FOS, PPP1R15A, PTK2B, MMP13, EVC, TPO, IHH, FGF23, FRS2, MMUT, HRAS, RD3, MAP2K1, GSK3B, EOMES, TRIP11, CFTR, ATG5, MAGEA4, SNAI1, CSK,
CNP, TWIST1, MATN3, FRY, MMP2, NOX4, ANKH, HSPG2, HLA-B, IGF1, FGFR1, RNF11, LYN, CAST, CTSK, BAX, GHR, COL9A1, SLC13A1, PVR, SP3, SOX9, SRC
